Organism: Homo sapiens
Source: Enrichr library DisGeNET
Set type: genes associated with a disease
Resource: https://www.disgenet.org

Genes (9):
ADCY10, AGXT, GRHPR, HOGA1, OPLAH, SLC26A1, SLC36A2, SLC6A19, SLC6A20

Gene set: Calcium oxalate kidney stones
